# GOBP_PROTEIN_DEACETYLATION

Organism: Mus musculus
Source: MSigDB 2026.2.Mm, GO biological process

protein deacetylation

Members (36):
- Bex4 (brain expressed X-linked 4)
- Bex6 (brain expressed family member 6)
- Brms1 (breast cancer metastasis-suppressor 1)
- Ccar2 (cell cycle activator and apoptosis regulator 2)
- Dr1 (down-regulator of transcription 1)
- Ep300 (E1A binding protein p300)
- Flna (filamin, alpha)
- Fry (FRY microtubule binding protein)
- Hdac2 (histone deacetylase 2)
- Hdac3 (histone deacetylase 3)
- Hdac6 (histone deacetylase 6)
- Hdac7 (histone deacetylase 7)
- Kat14 (lysine acetyltransferase 14)
- Kat2a (K(lysine) acetyltransferase 2A)
- Kat2b (K(lysine) acetyltransferase 2B)
- Mapt (microtubule-associated protein tau)
- Mbip (MAP3K12 binding inhibitory protein 1)
- Ncor2 (nuclear receptor co-repressor 2)
- Ndn (necdin, MAGE family member)
- Ndst1 (N-deacetylase/N-sulfotransferase (heparan glucosaminyl) 1)
- Nek3 (NIMA (never in mitosis gene a)-related expressed kinase 3)
- Nnmt (nicotinamide N-methyltransferase)
- Sgf29 (SAGA complex associated factor 29)
- Sirt1 (sirtuin 1)
- Sirt2 (sirtuin 2)
- Sirt3 (sirtuin 3)
- Sirt4 (sirtuin 4)
- Sirt5 (sirtuin 5)
- Sirt6 (sirtuin 6)
- Sirt7 (sirtuin 7)
- Tada2a (transcriptional adaptor 2A)
- Tada3 (transcriptional adaptor 3)
- Tppp (tubulin polymerization promoting protein)
- Wdr5 (WD repeat domain 5)
- Yeats2 (YEATS domain containing 2)
- Zzz3 (zinc finger, ZZ domain containing 3)

Exact source: GO:0006476
